Hodgkin Disease
Homo sapiens, Harmonizome dataset DisGeNET Gene-Disease Associations

Link: https://www.disgenet.org/browser/0/1/0/C0019829
Set type: disease
Association: gene-disease associations curated from genetic association studies
Measurement: genetic association by data aggregation from genome-wide association and other genetic association studies

Genes (835):
AAGAB, ABCB1, ABCC1, ABCC6, ABL1, ACE, ACE2, ACOXL, ACP3, ACSBG1, ACTB, ACVRL1, ADAM10, ADAM11, ADARB1, ADD1, ADIPOQ, ADM, AGER, AGO2, AGRP, AHI1, AHSG, AICDA, AKT1,
ALB, ALG1, ALK, ALLC, ALMS1, ALOX15, ALOX5, AMPD1, ANGPT1, ANGPT2, ANP32B, ANXA1, ANXA5, ANXA6, AOC3, APH1A, APOB, APOC3, APOE, AR, ARHGAP24, ARHGDIB, ARHGEF7, ARR3, ARTN,
ASAP1, ASAP2, ASCC1, ASXL1, ATF1, ATF7IP, ATM, ATN1, ATR, B2M, B3GAT1, BAD, BAG6, BAK1, BATF3, BAX, BCAR1, BCL10, BCL11A, BCL2, BCL2L1, BCL2L11, BCL2L2, BCL2L2-PABPN1, BCL3,
BCL6, BCR, BDNF, BGLAP, BIRC3, BIRC5, BLMH, BMF, BMI1, BORCS8-MEF2B, BRAF, BRCA1, BRCA2, BRD2, BSG, BTK, CADM1, CALCR, CALR, CASP10, CASP3, CASR, CBFA2T2, CBFA2T3, CCHCR1,
CCL11, CCL17, CCL2, CCL20, CCL22, CCL3, CCL4, CCL4L1, CCL4L2, CCL5, CCL8, CCN2, CCND1, CCND2, CCR3, CCR4, CCR5, CCR7, CD14, CD163, CD19, CD247, CD27, CD274, CD28,
CD302, CD34, CD37, CD38, CD40, CD40LG, CD44, CD5, CD58, CD63, CD68, CD70, CD79A, CD79B, CD80, CD83, CD86, CD99, CDC25A, CDC25C, CDH13, CDK2, CDK4, CDKN1A, CDKN1B,
CDKN2A, CDKN2B, CDKN2C, CDKN3, CETP, CFLAR, CHEK1, CHEK2, CHI3L1, CHRDL1, CIB1, CIB3, CIITA, CLEC16A, CLIP1, CLSTN2, CLTA, CLU, CMTR2, CNR1, COL11A2, COL14A1, COL15A1, COL4A2, COMMD3-BMI1,
COPS5, CR2, CREB1, CRP, CSE1L, CSF1, CSF2, CSF3, CTLA4, CTNNB1, CTNND1, CUX1, CX3CR1, CXADR, CXCL10, CXCL12, CXCL16, CXCL3, CXCL8, CXCL9, CXCR3, CXCR4, CXCR5, CYB5B, CYLD,
CYP2C9, CYP3A4, CYP4V2, CYP4Z1, DAP, DAPK2, DCC, DCT, DCTN6, DDIT3, DDR1, DECR1, DEDD, DEXI, DIABLO, DICER1, DIXDC1, DKC1, DLC1, DLEC1, DLL4, DNASE1, DPP4, DRAM2, DRD3,
DROSHA, DTNB, E2F3, E2F6, EBAG9, EBF1, EGR1, EHMT1, EIF2S1, EIF4E, ELANE, ELF3, ELL2, EML4, EMP1, ENHO, ENPP2, EPHA3, EPHA7, EPHB2, EPO, ERBB2, ERFE, ERG, ESR2,
ETFA, ETS1, EZH2, FABP4, FAS, FASLG, FBN1, FCER2, FCGR3A, FCGR3B, FCGRT, FCRL4, FGF13, FGF2, FGF21, FGF23, FGFR2, FGFR3, FHIT, FKBP4, FLNA, FLNB, FLT4, FMNL1, FNDC3A,
FOS, FOSB, FOXC1, FOXD1, FOXN3, FOXO1, FOXO3, FOXP1, FOXP3, FSCN1, FUT4, GABPA, GAL, GAP43, GAPDH, GAS6, GATA3, GC, GCG, GCSAM, GDNF, GEM, GFER, GH1, GHRH,
GJB2, GLIS2, GLO1, GLP1R, GLRX3, GNA12, GPT, GRAMD1B, GRHL3, GRM1, GRM5, GSTA1, GSTK1, GSTM1, GSTP1, GSTT1, GTF2H4, GUCY2D, GZMB, HABP4, HAMP, HARS1, HAVCR2, HBB, HBS1L,
HCLS1, HDAC1, HDAC10, HDAC11, HDAC6, HDAC9, HERPUD1, HEXA, HFE, HGF, HGS, HIF1A, HIP1, HJV, HLA-A, HLA-B, HLA-C, HLA-DOA, HLA-DPB1, HLA-DQB1, HLA-DRA, HLA-DRB1, HLA-G, HLX, HMGB1,
HMOX1, HOXB9, HP, HPGDS, HPSE, HRNR, HSPA4, HTR5A, HTT, IBTK, ICAM1, ICOS, ID2, IDO1, IFI27, IFNA2, IFNG, IFNL3, IFNL4, IGF1, IGFBP7, IGH, IGK, IGL, IKBKE,
IL10, IL10RA, IL11RA, IL12A, IL12B, IL13, IL13RA2, IL17A, IL17RA, IL18, IL1A, IL1B, IL2, IL21, IL2RA, IL2RB, IL3, IL31, IL3RA, IL4, IL4R, IL5, IL6, IL6R, IL7,
IL9, IMMT, IRF4, IRF5, ISG20, ISL1, ISYNA1, ITGA2B, ITGAL, ITGB3, ITK, JAK1, JAK2, JUN, JUNB, JUND, KDM4C, KDM6B, KDR, KDSR, KHSRP, KIR2DS1, KIR3DL1, KIR3DL2, KIR3DS1,
KIT, KL, KLHDC8B, KLRC4-KLRK1, KLRK1, KMT2A, KRAS, KRT20, LAG3, LAIR1, LBP, LBR, LDLR, LEP, LGALS1, LGALS3, LGALS9, LIPC, LMO2, LOC102723407, LOC102724971, LOC105379528, LONP1, LPA, LPL,
LPP, LTA, LTB, LY6G6C, LY6G6D, LY75, MAGEH1, MAL, MAOA, MAP1S, MAP3K7, MAP3K8, MAPK1, MAPK3, MAPK7, MAPKAP1, MARCHF10, MARCKSL1, MAZ, MBD2, MBL2, MBTPS2, MC1R, MCC, MCL1,
MCM3AP, MDK, MDM2, MEF2A, MEF2B, MEFV, MET, MGMT, MGP, MIA, MIB1, MICA, MICB, MITF, MIXL1, MKI67, MLH1, MMP2, MMP9, MNX1, MOK, MORC4, MPIG6B, MPP1, MRC1,
MRPL28, MRPS30, MRTFA, MS4A1, MSC, MSH2, MSTN, MSX1, MT-CO2, MT1A, MT1B, MT1E, MT1F, MT1G, MT1H, MT1M, MT1X, MT2A, MTHFD2, MTHFR, MTNR1A, MTNR1B, MTOR, MTPAP, MTX1,
MUC1, MUTYH, MXD1, MYC, MYD88, NAAA, NAMPT, NAPRT, NAPSA, NBN, NCAM1, NCAPH2, NCK1, NCKIPSD, NCOA5, NCOR2, NEDD9, NFATC1, NFATC2, NFE2L2, NFKB1, NFKB2, NFKBIA, NFKBIE, NGF,
NGFR, NINL, NIPBL, NKX2-2, NLRP2, NME1, NOL3, NOTCH1, NPAT, NPC1, NPM1, NPPA, NPSR1, NR1H3, NR1I3, NRAS, NRSN1, NXF1, NXT1, OGG1, OPCML, OR10A4, OTX2, P4HB, PAEP,
PAFAH1B1, PAK3, PAPOLA, PAPPA2, PAX5, PBX2, PC, PCNA, PDAP1, PDCD1, PDCD1LG2, PDE5A, PDGFRA, PDIA6, PDLIM7, PECAM1, PENK, PF4, PIK3CA, PIK3CB, PIK3CD, PIK3CG, PIK3R1, PIK3R2, PIK3R3,
PIM1, PIM2, PITX3, PLAU, PLK1, PML, PMP22, PMS1, POLG2, POLM, PON1, POT1, POTEF, POU2AF1, POU2F2, POU4F3, PPARGC1A, PPP1R12C, PPP1R13B, PPP1R1A, PRAME, PRDM1, PRDX2, PRDX5, PRKAR1A,
PRKCD, PRL, PRMT5, PROM1, PROS1, PRRC2A, PRSS3, PSIP1, PSMB9, PSMD12, PSMD9, PTEN, PTGS2, PTH, PTPN1, PTPN11, PTPN2, PTPN22, PTPRC, PTX3, PVALB, RABGEF1, RAG1, RAG2, RANBP2,
RANGAP1, RAP1A, RAPH1, RASGRF1, RASGRP1, RASSF1, RBM45, REG3A, REL, RELB, RELN, REN, RENBP, RET, RGS6, RHOH, RING1, RLN2, RNF43, RPS19, RPS2, RPTN, RPTOR, RTEL1, RXRA,
RYBP, S100A12, SATB1, SCD, SCT, SCYL1, SDC1, SEC14L2, SELENBP1, SELL, SEMA3A, SEPTIN2, SERPINA5, SERPINE1, SERPING1, SF3B1, SFPQ, SH2D1A, SHBG, SIGLEC7, SIRT1, SIRT6, SIX1, SKI, SLC12A9,
SLC22A2, SLC26A4, SLC27A4, SLC29A1, SLC40A1, SLC6A8, SLCO1B3, SLCO6A1, SLN, SLPI, SMPX, SMUG1, SNAP25, SOAT1, SOCS1, SOST, SOX1, SOX11, SP140, SPG7, SPHK1, SPI1, SPIB, SPON2, SPP1,
SRSF5, SRY, SST, SSX1, SSX2, SSX2B, STAT1, STAT3, STAT5A, STAT5B, STAT6, STMN1, STS, SUB1, TAP1, TAP2, TARP, TBC1D9, TBP, TBX21, TCF3, TCF4, TCHHL1, TCOF1, TERF2IP,
TERT, TET2, TFRC, TGFB1, TGFBR2, TICAM2, TIGIT, TIMP1, TIMP2, TLR1, TLR4, TLR9, TM7SF2, TMED7, TMED7-TICAM2, TMPRSS6, TNC, TNF, TNFAIP3, TNFRSF11B, TNFRSF17, TNFRSF1A, TNFRSF1B, TNFRSF25, TNFRSF4,
TNFRSF6B, TNFRSF8, TNFRSF9, TNFSF10, TNFSF13, TNFSF13B, TNFSF4, TNFSF8, TNNI3, TNPO1, TOP2A, TP53, TP73, TPT1, TRA, TRAF1, TRAF2, TRAF3, TRAF5, TRAF6, TRG, TRIM13, TRIM33, TRPC4, TSLP,
TSPYL2, TTR, TUSC2, UBASH3B, UBE2C, UCHL1, UCP1, UGT1A1, ULK4, UQCC2, URI1, USO1, VDR, VEGFA, VEGFC, VIM, VWA7, VWF, WFS1, WLS, WNT5A, WT1, XBP1, XIAP, XPC,
XPO1, XPO5, XRCC1, XRCC3, YWHAE, ZAP70, ZGLP1, ZHX1, ZHX2, ZNRD2
